Organism: Homo sapiens
Source: miEAA, miRPathDB Reactome mature

microRNAs (5):
hsa-miR-744-5p, hsa-miR-8057, hsa-miR-24-3p, hsa-miR-302b-3p, hsa-miR-148a-5p

microRNA set: Activation of AKT2
